Organism: Homo sapiens
Source: DisGeNET, all sources
Class: Disease or Syndrome

Score 0.3 or more (3):
- CASP3 (caspase 3)
- CDH1 (cadherin 1)
- NOS2 (nitric oxide synthase 2)

Score 0.1 to 0.3 (1):
MMP9

Score below 0.1, mostly text-mined (184):
IL1B, CCNH, CD8B, HNRNPD, NUP37, UBXN2B, EEF1A1, TLR2, TNF, ANXA2, TP53, CXCL8, ACTB, CUX1, GAPDH, PLG, ST13, IRF9, CRLF3, CENPV, PTF1A, H3P38, APRT, EGFR, HEXA,
HSPD1, IFNG, IL1A, IL17A, IL18, EPCAM, MBL2, MFAP1, NFKB1, SARS1, SART3, SARS2, NLRP3, MIR451A, ACP3, ACVRL1, PARP1, AGT, ALB, AMELX, B2M, BMP2, CAST, CASP1, CD14,
CD40, CDKN2A, CEL, CTSC, CR2, CRP, CSF2, CSTB, CTAA1, CTSL, ACE, DLD, FN1, GABPA, GTF2H1, HCLS1, HP, HSPA4, HSP90AA1, IL2RB, IL4, IL6, IL9, ITGAX, KIR3DL2,
KRT5, LAMC2, RPSA, LNPEP, LPA, SMAD4, MCAM, MDH2, MDM2, MNAT1, MPP1, MYD88, NFE2, NFE2L2, NT5E, PI3, SERPINB6, PIK3CA, PIK3CB, PIK3CD, PIK3CG, PLA2G1B, PLA2G2A, PPIA, MAPK1,
PSMC5, PSMD7, PTEN, PTPN6, RAD51, RASA1, RPL7, S100A6, CCL2, SGCG, SKP2, SULT2A1, TBX1, TCF3, TLR1, TLR4, TNFRSF1B, TOP2A, VIM, YWHAZ, ZAP70, RAB7A, CDR3, PLA2G6, NR0B2,
SMARCA5, KHSRP, TP63, ARHGEF7, SQSTM1, USP10, ARHGEF2, HACD1, RAB9A, SEC22B, ABCG1, RGS6, NR2E3, HDAC5, RABEPK, LANCL1, TLR6, CPQ, CAP1, SORBS1, KHDRBS1, EBNA1BP2, SLC27A5, PSIP1, BRD4,
NUP62, PHGDH, SIGLEC7, IL37, ASCC1, DCTN4, NT5C3A, BPIFA1, IL23A, TREM1, TMCO1, TRIT1, CTNNBL1, AGBL2, SRCIN1, NPL, HM13, PARP9, POLDIP3, DBA2, PLB1, GATC, RAB7B, ARMH1, ABCB5,
GPR15LG, MIR130B, MIR99A, SFTPA2, H3P36, H3C9P, H3P28, H3P10, H3P40

Disease: Mycoplasma Infections
UMLS: C0026936
